Gene list: ADRENAL GLAND
Species: Homo sapiens
Database: Enrichr library ARCHS4 Tissues
Set type: genes most highly and specifically expressed in a cell line or tissue across uniformly processed public RNA-seq samples
Resource: http://amp.pharm.mssm.edu/archs4

Genes (2314):
A2M, AADAC, AADACP1, ABCA1, ABCA10, ABCA3, ABCA5, ABCA8, ABCB1, ABCB11, ABCB4, ABCB6, ABCG1, ABCG2, ABHD4, ABHD6, ABLIM2, ABTB2, ACACB, ACADS, ACADVL, ACCS, ACER2, ACKR5, ACO1,
ACOT8, ACOX2, ACP2, ACSF2, ACSM1, ACSS2, ACSS3, ACVRL1, ADAM22, ADAM23, ADAMTS10, ADAMTS12, ADAMTS15, ADAMTS19, ADAMTS2, ADAMTS3, ADAMTS7, ADAMTS9, ADAMTSL1, ADAMTSL2, ADAP2, ADCK5, ADCY4, ADCY6, ADGRA2,
ADGRB3, ADGRF4, ADGRF5, ADGRL2, ADGRL3, ADGRL4, ADGRV1, ADH1B, ADORA3, ADRA2A, ADRA2B, ADRA2C, AEBP1, AFAP1L1, AFP, AGFG2, AGKP1, AGRP, AGT, AGTR1, AGTR2, AHDC1, AHSG, AIF1L, AK3P5,
AKAP7, ALAD, ALAS1, ALAS2, ALB, ALDH1A1, ALDH1A2, ALDH1A3, ALDH3A2, ALDH4A1, ALDOB, ALKAL2, ALLC, ALPK3, ALPL, AMBP, AMBRA1, AMD1P1, AMDHD1, AMDHD2, AMER1, AMHR2, AMIGO1, AMIGO2, AMMECR1LP1,
AMOTL2, ANGPTL1, ANGPTL3, ANGPTL7, ANK2, ANKDD1B, ANKRD24, ANKRD26P3, ANKRD30BL, ANKRD52, ANKS1A, ANO1, ANO4, ANO5, ANO8, ANTXR1, AOC3, AOX1, AOX3P, APLN, APLNR, APOA1, APOB, APOC1, APOE,
AQP1, AQP11, AQP2, AQP7P2, AQP8, ARAP1, ARF1P2, ARFGEF2, ARHGAP18, ARHGAP20, ARHGAP36, ARHGAP39, ARHGAP42, ARHGEF11, ARHGEF15, ARHGEF17, ARHGEF19, ARHGEF25, ARHGEF28, ARHGEF33, ARHGEF40, ARMC12, ARMCX1, ARMCX2, ARRDC4,
ARVCF, AS3MT, ASAP3, ASB13, ASB4, ASPG, ASPH, ASPN, ASTN1, ATG12P2, ATP10D, ATP1B1P1, ATP2B2, ATP2B3, ATP4A, ATP6V0E1P1, ATP6V1G1P4, ATP8A2, ATP8A2P2, ATR, ATRN, ATRNL1, ATXN7L2, AUH, AVPI1,
AVPR1A, AXDND1, AXIN2, AZIN2, B3GNTL1P1, B4GALNT3, BABAM2, BAHCC1, BAHD1, BAIAP2L1, BAMBI, BBS2, BBS9, BCAR1, BCHE, BCL2L10, BCL6B, BCO2, BEND7P1, BFSP1, BGN, BHMT2, BIRC7, BIVM-ERCC5, BLTP2,
BMP2KL, BMP4, BMP5, BMP6, BMPR1AP1, BMPR2, BMS1P22, BNIP3P26, BNIP3P39, BNIP3P40, BNIP3P42, BNIP3P8, BOC, BRCC3P1, BRD7P4, BRINP2, BRPF3, BRSK1, BSN, BST2, BTBD3, BTBD8, BTRC, BUB1B-PAK6, BUD13P1,
C1GALT1C1L, C1QA, C1QB, C1QC, C1QTNF1, C1QTNF5, C1QTNF7, C1QTNF8, C1R, C1RL, C1S, C2CD2, C2CD4C, C3, C4A, C4B, C4BPAP2, C4B_2, C6, C7, CAB39L, CACFD1, CACHD1, CACNA1D, CACNA1H,
CACNA1I, CACNA2D1, CACNB2, CADM4, CADPS2, CALB2, CALCRL, CALD1, CALN1, CALR4P, CAMK1G, CAMK2N2, CAMSAP2, CAND2, CAP2P1, CARD10, CARD6, CARTPT, CASKIN1, CASKIN2, CASP16P, CASP9, CATSPERT, CAVIN2, CAVIN3,
CBLN3, CBLN4, CBX1P2, CBX1P4, CCDC102A, CCDC106, CCDC134, CCDC141, CCDC178, CCDC3, CCDC33, CCDC54, CCDC68, CCDC69, CCDC71, CCDC74A, CCDC74B, CCDC8, CCDC87, CCDC89, CCL14, CCL15-CCL14, CCL21, CCM2L, CCN3,
CCN4, CCN5, CCNB2P1, CCNB3, CCND2, CCNE1, CCNHP1, CD14, CD163, CD1D, CD276, CD46, CD5L, CD83, CD93, CDAN1, CDC42BPB, CDC42BPG, CDC42EP3P1, CDC42EP4, CDCA4P4, CDH11, CDH12, CDH19, CDH2,
CDH20, CDH24, CDH4, CDH5, CDK20, CDK8, CDKL4, CDKN1C, CDO1, CDS1, CDY4P, CEACAM16, CEACAMP1, CEACAMP5, CEL, CELA2B, CEP85L, CETP, CFAP47, CFAP91, CFAP99, CFH, CFI, CGB3, CGNL1,
CHAD, CHCHD4P5, CHGA, CHGB, CHIC1, CHMP1B2P, CHPF, CHPF2, CHRD, CHRFAM7A, CHRNA3, CHRNG, CHST10, CHST3, CHST4, CIB2, CIB4, CIC, CICP14, CIDEB, CILK1, CILP, CIMIP2B, CIT, CKMT2,
CLCN4, CLCN7, CLCNKA, CLCNKB, CLDN1, CLDN20, CLDN5, CLEC14A, CLEC3B, CLEC4GP1, CLEC4M, CLPB, CLRN1, CLTB, CLTCL1, CLU, CLUH, CLXN, CMKLR1, CMTM4, CMTM8, CNN2P6, CNOT12, CNTN5, CNTN6,
CNTNAP3P1, COBLL1, COL10A1, COL11A1, COL12A1, COL14A1, COL15A1, COL16A1, COL18A1, COL1A1, COL1A2, COL21A1, COL22A1, COL25A1, COL2A1, COL3A1, COL4A1, COL4A2, COL4A3, COL4A4, COL4A5, COL5A1, COL5A2, COL6A1, COL6A2,
COL6A4P1, COL6A6, COL9A2, COLEC10, COLEC11, COPZ2, COX5BP3, COX7A1, CPA1, CPB1, CPEB4, CPED1, CPLANE2, CPLX1, CPLX3, CPN2, CPO, CRACR2B, CRAT, CREBL2, CRHBP, CSDC2, CSF1R, CSGALNACT1, CSPG4,
CSPG4P10, CSPG4P11, CSRNP3, CST2, CST5, CT55, CTAGE9, CTBP2P8, CTIF, CTNNA3, CTNNAL1, CTNS, CTRB1, CTRB2, CTSF, CTXND1, CUEDC1, CUL7, CUL9, CXCL12, CYB5B, CYBB, CYCSP28, CYCSP38, CYP11A1,
CYP11B1, CYP17A1, CYP19A1, CYP21A1P, CYP21A2, CYP26B1, CYP27A1, CYP2C8, CYP2W1, CYP39A1, CYP3A7, CYP4F23P, CYP4X1, CYP51A1P1, CYP51A1P2, CYP7B1, CYRIA, CYTH3, CYYR1, DAAM2, DAB2, DAB2IP, DACH1, DACT1, DBH,
DCDC2B, DCHS1, DCN, DCP1B, DDB1, DDC, DDI1, DDIT4L, DDO, DDR2, DDX18P1, DDX18P5, DDX55P1, DENND2B, DEPTOR, DES, DEUP1, DEXI, DGAT1, DGKG, DGKK, DHCR24, DHCR7, DHH, DHX32,
DHX58, DIO3, DIRAS3, DIRC3, DISP1, DIXDC1, DKK2, DLG2, DLG5, DLGAP1, DLK1, DLL4, DMD, DMGDH, DMPK, DNAAF11, DNAAF3, DNAH1, DNAH11, DNAI3, DNAJC12, DNAJC6, DNALI1, DNASE1L3, DNER,
DNM1P47, DNM1P51, DNM3, DOCK3, DOCK6, DOK4, DPP10, DPPA2P1, DPT, DPY19L4, DPYS, DRC4, DRD2, DSP, DST, DTX1, DTX3, DUSP15, DUSP16, DUSP26, DUSP9, DUTP7, DVL1, DYNC2H1, DYRK1B,
DYSF, EBF4, ECE1, ECEL1, ECM2, ECSCR, EDA, EDA2R, EDDM3CP, EDNRA, EDNRB, EEF1A2, EFEMP2, EFNA4, EFNB1, EGFLAM, EGFR, EHD3, EIF4BP5, ELOA2, ELOA3P, ELOBP4, ELOVL3, EMCN, EMID1,
EMILIN1, EMILIN3, EML5, ENDOD1, ENO1P4, ENPEP, ENPP2, ENPP3, ENPP5, ENPP6, ENPP7P4, ENTPD7, ENTREP1, EPAS1, EPB41L1, EPB41L3, EPB41L4B, EPHA2, EPHB4, EPHX1, EPHX2, EPN3, EPOR, ERCC2, ERMP1,
ERN1, ERV3-1, ERVFRD-1, ERVFRD-3, ESM1, ESPNL, ESR1, ETDB, ETNK2, ETV1, ETV5, EVA1B, EVC, EVX1, EXOC3L1, EXOC3L2, EXTL1, EXTL2, EYA4, F10, F13A1, F8, FABP12, FABP3, FABP4,
FADS2, FAM110C, FAM114A1, FAM131C, FAM135B, FAM13C, FAM162B, FAM163B, FAM167B, FAM169A, FAM187A, FAM222A, FAM43B, FAM86HP, FAM89A, FANK1, FARP1, FASN, FAT4, FATE1, FBF1, FBH1, FBLN1, FBLN5, FBN1,
FBN2, FBXL13, FBXL21P, FBXL7, FBXO10, FBXO2, FBXW10B, FBXW11P1, FCF1P1, FCF1P5, FCF1P7, FCGBP, FCGR2B, FCGR2C, FCN2, FCN3, FDX1, FDX1P1, FDXR, FERMT1, FGA, FGB, FGD1, FGD5, FGF10,
FGF11, FGF12, FGF20, FGF9, FGFR2, FGFR4, FGFRL1, FGG, FHL5, FHOD3, FIBCD1, FIGN, FITM1, FKBP10, FLG, FLNB, FLNC, FLT4, FLVCR2, FMNL2, FMO2, FMOD, FNDC1, FNDC10, FNDC4,
FNDC5, FOLR2, FOSL2, FOXC1, FOXC2, FOXL2, FOXO4, FOXS1, FREM1, FREM2, FRMD5, FRMD6, FRRS1, FRS2, FSBP, FSCN1P1, FSTL1, FSTL3, FTCD, FTCDNL1, FYCO1, FZD1, FZD4, FZD5, FZR1,
G0S2, GADD45G, GAL3ST2, GALM, GALNT13, GALNT15, GALNT18, GALNT2, GAPDHP16, GAPDHP55, GAPDHP74, GAREM1, GARNL3, GAS1, GAS2L1, GASK1A, GASK1B, GATA4, GATA5, GATA6, GCKR, GCM2, GCOM1, GDF2, GDPD4,
GEM, GFRA2, GFRA3, GGACT, GGT5, GHDC, GIMAP4, GIMAP5, GIMAP6, GIMAP8, GIPC2, GIPC3, GJA1, GJA1P1, GJA4, GJA5, GJA6P, GKN1, GLI3, GLIS2, GLT8D2, GLUD2, GML, GNA14, GNG12,
GNRHR, GNS, GOLM1, GPAA1P1, GPAM, GPC1, GPC3, GPC4, GPC5, GPC6, GPD1L, GPER1, GPIHBP1, GPR135, GPR149, GPR32, GPR34, GPR61, GPRASP1, GPRASP2, GPRC6A, GPX3, GRAMD1B, GRB10, GRB14,
GREB1, GRIA3, GRID1, GRID2IP, GRIK1, GRIN2C, GRK5, GSDME, GSTA1, GSTA2, GSTA3, GSTA4, GSTA6P, GSTA7P, GSTA8P, GSTA9P, GSTT2, GSTT2B, GTF2IP9, GTF3AP2, GUCY1A2, GUCY2C, GULOP, GULP1, GXYLT2,
GYPA, H2AC13, H2AC14, H2AC16, H2AC20, H2AC21, H2AC4, H2BC10, H2BC14, H2BC18, H2BC3, H2BP1, H2BP2, H3-7, H3C1, H3C11, H3C13, H3C14, H3C15, H3C2, H3C3, H3C7, H3P4, H4C1, H4C11,
H4C13, H4C2, H4C4, H4C5, H4C6, HADHAP1, HAND2, HAO2, HBA2, HBE1, HBG1, HBG2, HCFC2, HCN2, HCRTR2, HDHD3, HDX, HELQ, HEPH, HERC2P7, HEXIM2, HEYL, HGF, HHAT, HHIPL2,
HIBADH, HIC1, HINT1P2, HIP1R, HLA-Z, HLF, HMBOX1, HMGB1P23, HMGB1P41, HMGB3P14, HMGB3P9, HMGN1P12, HMGN1P2, HMGXB3, HNRNPA1P29, HNRNPA1P45, HNRNPA3P14, HNRNPRP1, HOXA2, HOXA3, HOXA4, HOXA5, HOXA6, HOXA7, HOXB3,
HOXB4, HOXB6, HOXB7, HOXB8, HOXC4, HOXC5, HOXC6, HOXC8, HOXD3, HOXD4, HOXD8, HOXD9, HPD, HPGD, HRC, HRNR, HS1BP3, HS2ST1, HS3ST3A1, HS6ST1, HS6ST1P1, HS6ST3, HSD11B2, HSD17B14, HSD3B2,
HSD3BP2, HSDL2, HSF4, HSFX1, HSPA12A, HSPA12B, HSPA8P19, HSPB6, HSPB7, HSPD1P11, HSPE1P11, HSPG2, HTR1DP1, HTR2B, HTRA3, HYAL1, HYAL2, HYDIN2, IDH1, IDUA, IFITM10, IFNK, IFT140, IFT70A, IGDCC4,
IGF1R, IGF2, IGFBP1, IGFBP4, IGFBP5, IGFBP6, IGIP, IGSF10, IGSF11, IGSF22, IGSF5, IL11RA, IL17B, IL17RC, IL1R1, IL20RA, IL23R, IL33, IL33R, IL34, IMPA1P1, INHA, INHBB, INMT-MINDY4, INPPL1,
INS-IGF2, INSM2, INSR, INSRR, INVS, IPO13, IPPK, IQUB, IRAG1, IRF2BP1, IRF6, IRS1, IRS2, IRX3, ISLR, ISM1, ITGA1, ITGA2, ITGA7, ITGA8, ITGA9, ITGAV, ITIH2, ITIH3, ITIH4,
ITPKA, ITPKC, ITPR1, ITPR2, JADE3, JAKMIP3, JAZF1, JCAD, JMJD4, JPH2, KALRN, KANK3, KARS1P2, KBTBD11, KCNA4, KCNG3, KCNH8, KCNIP2, KCNJ5, KCNJ8, KCNK15, KCNK2, KCNK3, KCNK5, KCNK9,
KCNMA1, KCNN2, KCNQ1, KCTD14, KCTD3, KCTD9P4, KDR, KIAA1217, KIF13B, KIF16B, KIF17, KIF26A, KIF26B, KIF28P, KIF7, KIRREL1, KL, KLF14, KLHDC8A, KLHDC8B, KLHL11, KLHL13, KLHL14, KLHL15, KLHL29,
KLHL3, KLHL31, KLHL4, KLK15, KLK3, KNDC1, KNOP1P2, KRABD1, KRABD3, KRT18P15, KRT18P31, KRT18P57, KRT18P62, KRT19P4, KRT80, KRT8P42, KRT8P44, KRT8P47, KY, LAMA2, LAMA3, LAMA4, LAMA5, LAMB1, LAMB2,
LAMB3, LAMC1, LAMC3, LARGE2, LATS2, LDB2, LDHAL6FP, LDHD, LDLR, LEF1, LEFTY2, LEMD2, LENEP, LGALSL, LGR4, LGR5, LHB, LHCGR, LIFR, LILRB5, LIMCH1, LIMS4, LIPE, LMAN1L, LMBR1,
LMBRD2, LMOD1, LONP1, LONRF2, LOXL3, LPA, LPL, LRCH2, LRFN5, LRP1B, LRP3, LRP4, LRP5, LRP5L, LRRC17, LRRC24, LRRC32, LRRC37A17P, LRRC38, LRRC39, LRRC61, LRRC73, LRRC8B, LRRC9, LRRIQ3,
LRRK2, LRRN3, LSR, LSS, LTB4R2, LTBP1, LUM, LURAP1L, LUZP2, LY6D, LYNX1, LYRM9, LYVE1, LZTR1, MAB21L1, MAB21L2, MAFB, MAGEL2, MAML3, MAMSTR, MAN1A1, MAN2A1, MAOA, MAOB, MAP3K15,
MAP3K5, MAP3K6, MAP4K3, MAP6, MAPK10, MAPK4, MAPK8IP1, MAPRE3, MARCO, MARK2P8, MARK3P1, MAST2, MAT1A, MATCAP2, MATN2, MATN3, MBL2, MBNL3, MBOAT7, MC2R, MCCD1P1, MCF2, MDFI, ME1, ME3,
MED12, MED28P8, MEF2C, MEGF10, MEGF8, MEI4, MEIS2, MEIS3P1, MEIS3P2, MERTK, MESTP1, METTL21AP1, METTL24, MGARP, MGAT4B, MGP, MIB2, MICALL2, MICU3, MID2, MIMS2, MINAR1, MINK1, MKRN5P, MMP14,
MMP15, MMRN1, MMRN2, MOCOS, MOCS1, MOXD1, MRAP, MRAS, MRC1, MRC2, MROH2B, MRPS36P4, MS4A4A, MST1, MST1P2, MSTN, MT1A, MT3, MTAPP2, MTARC2, MTATP6P16, MTATP6P19, MTCL2, MTCO1P1, MTCO1P28,
MTCO2P16, MTCO3P39, MTCYBP32, MTMR11, MTMR9LP, MTND1P8, MTND2P2, MTND4P32, MTND5P16, MTND5P26, MTND6P32, MTRNR2L1, MTRNR2L2, MTRNR2L5, MTRNR2L8, MTSS2, MTUS1, MVK, MXRA5, MXRA7, MXRA8, MYBPC3, MYBPHL, MYL9, MYO16,
MYO1D, MYO7A, MYOM1, MYOT, MYRFL, MYRIP, MYT1, MYZAP, NAALAD2, NADK, NAGLU, NANOGP5, NAXD, NBPF1, NCAM1, NCAM2, NCAPGP1, NCBP2L, NCEH1, NCKIPSD, NCLN, NDN, NDRG2, NDRG4, NDST1,
NDUFA3P2, NDUFB5P1, NECAB3, NECTIN2, NEFH, NEK11, NEK7, NEURL1B, NEURL4, NFATC4, NGEF, NGFR, NHERF2, NHLRC4, NHS, NHSL3, NIBAN2, NID1, NID2, NINL, NIP7P3, NIPSNAP3B, NKAIN1, NKAIN3, NKAIN4,
NKD2, NLGN3, NLK, NLRX1, NMRK2, NOL3, NOP9, NOS1AP, NOS3, NOSTRIN, NOTUM, NPC1, NPNT, NPR1, NPR3, NPTX1, NPTX2, NPY1R, NPY5R, NPY6RP, NR0B1, NR0B2, NR1H4, NR2F1, NR2F2,
NR4A3, NR5A1, NRCAM, NRG2, NRG3, NRK, NRN1L, NRP1, NRSN1, NRSN2, NRTN, NTN3, NTRK1, NUDT12, NUDT19P4, NUDT19P5, NUP62CL, NUTM2A, NUTM2D, NXPH1, NYAP1, NYNRIN, OAF, OBSL1, OCRL,
ODAD3, OFD1P17, OGDHL, OGN, OIT3, OLFM5P, OLFML1, OLFML2B, OLFML3, OMD, OPLAH, OPN4, OR10AD1, OR13C1P, OR13C5, OR13D1, OR13D3P, OR13E1P, OR4F21, OR52B5P, OR52H2P, OR5BK1P, OR7C1, OR8T1P, OSBP2,
OSCP1, OSGIN1, OSR2, OSTCP8, OTOF, OTUB2, OTUD4P1, OVCH1, OXCT2P1, P2RY12, P2RY2, P3H2, PABPC1P8, PABPC4L, PABPC5, PACSIN3, PAH, PAK5, PAK6, PALD1, PALM2AKAP2, PALMD, PAMR1, PAPSS2, PAQR5,
PAQR9, PARD3, PARD3B, PARM1, PARP16, PBXIP1, PC, PCBP2P1, PCDH12, PCDH15, PCDH18, PCDHB18P, PCDHGA11, PCDHGA12, PCDHGA2, PCDHGA3, PCDHGA4, PCDHGA7, PCDHGA9, PCDHGB1, PCDHGB2, PCDHGB3, PCDHGB4, PCDHGB5, PCDHGB7,
PCDHGB9P, PCED1B, PCLO, PCNX1, PCNX3, PCOLCE, PDCD6IPP1, PDE1A, PDE2A, PDE5A, PDE8A, PDGFD, PDGFRA, PDGFRB, PDHA1P1, PDK2, PDK4, PDLIM1P4, PDP1, PDSS1P1, PDZRN3, PEAR1, PEBP1, PEG10, PEG3,
PELI3, PELO, PENK, PER1, PER3, PEX10, PEX11G, PEX3, PEX7, PFN4, PGAP4, PGM5, PGR, PGRMC1, PHACTR2, PHB1P12, PHB1P13, PHB1P2, PHB1P6, PHETA1, PHKA1, PHOX2A, PHOX2B, PHRF1, PHYH,
PHYHIP, PHYHIPL, PI15, PI4K2A, PID1, PIEZO2, PIK3C2G, PINK1, PIRT, PITPNM2, PITPNM3, PKD1P1, PKDCC, PKHD1L1, PLA2G1B, PLA2G4A, PLAAT1, PLAAT5, PLAC1, PLAGL1, PLAT, PLB1, PLBD2, PLCD1, PLCG1,
PLCG2, PLCXD3, PLD1, PLEC, PLEK2, PLEKHG4, PLEKHG5, PLEKHH1, PLET1, PLIN1, PLLP, PLN, PLPP1, PLPP3, PLPP7, PLSCR4, PLTP, PLVAP, PLXDC2, PLXNA1, PLXNA4, PLXNB3, PLXND1, PNMA3, PNMA8A,
PNMA8B, PNMT, PNPLA7, PNPT1P1, PODXL2, POGLUT2P1, POLR2CP1, POM121L9P, POMC, PON1, POR, PORCN, POSTN, POU5F1P5, PPARGC1A, PPEF2, PPFIA3, PPIAP10, PPIF, PPM1AP1, PPM1E, PPP1R11P2, PPP1R14A, PPP1R14BP5, PPP1R1AP1,
PPP1R26, PPP1R26P1, PPP1R3C, PPP1R3G, PPP1R8P1, PPP1R9A, PPP2R1A, PPP4R1L, PRAME, PRB2, PRB4, PRDM11, PRDX2P3, PRDX3P4, PRELID1P3, PRH2, PRICKLE2, PRIMA1, PRKACA, PRKAR1AP1, PRKAR2B, PRKCA, PRKD1, PRKG1, PRLR,
PROB1, PROK1, PROX1, PRPF40B, PRPH, PRR13P1, PRR15, PRSS35, PRTFDC1, PRTG, PRX, PSD3, PSEN2, PSG3, PSG6, PSG7, PSG8, PSMD10P1, PTCH2, PTCHD3P1, PTGER1, PTGER3, PTGFR, PTGFRN, PTH1R,
PTPDC1, PTPN14, PTPN20, PTPN20CP, PTPN21, PTPRB, PTPRG, PTPRH, PTPRS, PTPRVP, PTS, PTTG1P1, PVR, PWWP2AP1, PWWP2B, PWWP3B, PYROXD2, PYY, PYY2, PZP2P, QPCT, QPRT, QRFPR, QRSL1P3, RAB11FIP1P1,
RAB20, RAB30, RAB38, RAB3IL1, RAB40A, RAB40AL, RAD51AP1P1, RAET1G, RAG1, RAI2, RALGAPA1P1, RALGDS, RALYL, RAMP2, RAMP3, RANBP10, RANBP3L, RAP1GAP, RAPGEF4, RAPGEF5, RARB, RARRES2, RASAL1, RASD1, RASGEF1C,
RASIP1, RASL12, RBKS, RBM17P4, RBM22P3, RBM22P4, RBM22P5, RBM47, RBMS3, RBMX2P1, RBMXL3, RDH12, RDX, REEP6, REG3G, RELN, REM1, REPS2, RERG, RERGL, RET, RETSAT, REXO1, RFPL1, RFX6,
RGL1, RGL3, RGN, RGS5, RGS7BP, RGS8, RGS9BP, RHAG, RHBDD2, RHBDL3, RHOB, RHOBTB1, RHOBTB2, RHOBTB3, RHOD, RHOU, RHOXF1, RHOXF1P1, RHOXF1P2, RHOXF1P3, RIMBP3C, RIMS2, RIPPLY1, RLIMP1, RMDN2,
RNASE1, RNF113B, RNF128, RNF133, RNF138P1, RNF144A, RNF148, RNF150, RNF152P1, RNF32, RNF43, RNFT1P2, RNLS, ROBO1, ROBO4, ROGDI, ROPN1B, ROR2, RORA, RPL12P20, RPL12P9, RPL13P4, RPL17P19, RPL21P32, RPL23AP34,
RPL23AP50, RPL31P20, RPL35P6, RPL38P3, RPL7AP10, RPL7AP2, RPL7L1P3, RPL7L1P9, RPL7P14, RPP25, RPRM, RPS16P5, RPS29P22, RPSAP23, RPTOR, RSPO3, RSU1P3, RTEL1, RTEL1-TNFRSF6B, RTEL1P1, RTL1, RTL8B, RTL9, RTN4RL1, RUNDC3B,
RUSC2, RWDD4, RXFP1, RXFP3, RYKP1, RYR1, S1PR3, SAA4, SACK1A, SACK1H, SAMD11P1, SAMD13, SAMM50P1, SATL1, SBF1, SBNO2, SCAND3, SCAND3P1, SCAP, SCARA5, SCARB1, SCARF2, SCD5, SCEL, SCMH1,
SCML1, SCML2P2, SCN4A, SCN7A, SCNN1D, SCPEP1, SCYL1, SDC3, SEBOX, SEC16B, SELENOP, SELP, SEMA3B, SEMA3D, SEMA3F, SEMA3G, SEMA4G, SEMA5B, SEMA6A, SEPHS1P6, SEPTIN4, SERPINA12, SERPINA5, SERPINC1, SERPIND1,
SERPINE3, SERPINF2, SETP5, SF3A3P1, SF3A3P2, SFR1P1, SFRP4, SGCD, SGCE, SGCZ, SGK1, SGMS1, SGSH, SH2D4A, SH3BGR, SH3BP5, SH3BP5L, SH3D19, SH3GL1P2, SH3GL1P3, SH3GLB2, SH3PXD2B, SH3RF3, SHANK1, SHANK3,
SHC2, SHC3, SHISA3, SHISA4, SHISA8, SHLD2P2, SHMT1P1, SHROOM2, SIAH2, SIGLEC1, SIGLEC11, SIMC1, SIRT4, SIX5, SLC12A1, SLC12A4, SLC13A3, SLC16A14, SLC16A2, SLC16A7, SLC16A9, SLC17A3, SLC18A1, SLC19A2, SLC1A2,
SLC22A3, SLC25A2, SLC25A27, SLC25A39P1, SLC26A1, SLC26A10P, SLC26A11, SLC26A2, SLC26A7, SLC27A6, SLC29A1, SLC2A10, SLC2A12, SLC2A13, SLC2A14, SLC2A3P2, SLC2A3P4, SLC2A8, SLC30A1, SLC30A10, SLC35E1P1, SLC35F5, SLC37A2, SLC39A14, SLC40A1,
SLC41A1, SLC44A3, SLC45A3, SLC46A1, SLC46A3, SLC47A1, SLC47A1P1, SLC4A3, SLC5A7, SLC5A9, SLC6A2, SLC6A5, SLC6A9, SLC7A2, SLC7A4, SLC8A1, SLC8B1, SLC9A2, SLC9A3P3, SLC9A8, SLC9A9, SLCO2A1, SLCO2B1, SLFNL1, SLIT2,
SLIT3, SMAD6, SMARCA1, SMARCD3, SMCO3, SMIM10, SMIM10L2A, SMIM10L2B, SMIM9, SMLR1, SMO, SMOC2, SMPDL3A, SMTN, SMURF1, SNAI2, SNCG, SNED1, SNRPGP18, SNRPGP4, SNTA1, SNTB1, SNX18P10, SNX18P12, SNX18P1Y,
SNX18P25, SNX21, SNX33, SOAT1, SOBP, SOCS5P4, SORBS2, SOX17, SOX18, SP5, SPAG4, SPARC, SPARCL1, SPATA18, SPATA20, SPATA25, SPESP1, SPIC, SPINK13, SPINK5, SPINK7, SPIRE1, SPON1, SPR, SPRY2,
SPRY3, SPRY4, SPTA1, SPTBN1, SPTBN2, SREBF1, SREBF2, SRGAP2D, SRMP2, SRPX, SRPX2, SRRM3, SRXN1, SSC4D, SSPOP, SSTR5, SSXP10, ST13P10, ST13P20, ST3GAL3, ST3GAL4, ST6GALNAC3, ST6GALNAC5, ST8SIA5, STAB1,
STAB2, STAC, STARD10, STARD13, STARD3, STIMATE, STK32A, STK35, STK36, STON1, STOX1, STRADB, SUGCT, SULT1E1, SULT2A1, SUMO2P14, SUSD2, SVEP1, SVOPL, SYBU, SYDE1, SYNE1, SYNM, SYNPO, SYP,
SYPL2, SYT9, SYTL5, TACR1, TAFA3, TAFA4, TANC1, TAOK2, TAS1R3, TAS2R10, TAS2R13, TAS2R14, TAS2R15P, TAS2R19, TAS2R20, TAS2R3, TAS2R30, TAS2R31, TAS2R43, TAS2R46, TAS2R50, TAS2R63P, TAS2R64P, TBC1D16, TBC1D2B,
TBC1D4, TBX18, TBX2, TBX20, TBX3, TCAF1, TCAF1P1, TCEA3, TCF21, TCIM, TCIRG1, TCN2, TDO2, TDRD10, TDRP, TECTA, TEK, TENM3, TESC, TESK1, TFAP2B, TFPI2, TG, TGFB3, TGFBR2,
TGFBR3, TH, THBS2, THNSL2, THRA, THSD4, THSD7A, TIE1, TIMP3, TIMP4, TINAGL1, TLCD4, TLE1, TLL1, TLN1, TLN2, TLR3, TLR4, TLX2, TM4SF1, TM4SF18, TM7SF2, TMCC2, TMCO4, TMEM117,
TMEM120A, TMEM129, TMEM132A, TMEM132C, TMEM135, TMEM14EP, TMEM150C, TMEM179, TMEM198, TMEM200A, TMEM200C, TMEM204, TMEM229A, TMEM229B, TMEM245, TMEM252, TMEM26, TMEM37, TMEM47, TMEM52, TMEM61, TMEM63B, TMEM63C, TMEM86A, TMEM88,
TMEM94, TMIE, TMIGD3, TMOD1, TMPPE, TMPRSS11D, TMPRSS9, TMTC1, TNN, TNNI2, TNNI3, TNRC18P1, TNS1, TNS2, TNXA, TNXB, TOM1L2, TOPORSLP, TPCN1, TPD52L1, TPM2, TRABD2B, TRAM1L1, TRIL, TRIM32,
TRIM50, TRIM54, TRIM67, TRIM74, TRIP10, TRPC1, TRPM2, TRPM5, TRPV2, TRUB1, TSHR, TSHZ2, TSNAX-DISC1, TSPAN12, TSPAN17, TSPAN18, TSPAN7, TSPAN9, TSPYL6, TST, TTC12, TTC23L, TTLL11, TTN, TUB,
TUBB4A, TUBG1P, TUSC3, TWIST1, TXLNB, TXNRD1, TXNRD3, TYRO3P, UBE2CP1, UBE2CP3, UBE2FP3, UBE2Q2P16, UBR3, UHRF2P1, ULBP3, UNC13B, UNC5B, UNC5C, UNG, UOX, URAHP, UROC1, USH1G, USH2A, USP13,
USP17L11, USP17L2, USP19, USP35, USP40, USP51, UST, VASH1, VAT1, VAT1L, VAV2, VCAM1, VDAC1P13, VDR, VEGFC, VEGFD, VEPH1, VN1R110P, VN1R80P, VPREB3, VSIG4, VSTM4, VTI1BP2, VTN, VWA5B2,
VWA8, VWF, WASF3, WDFY3, WDR24, WDR64, WDR81, WFIKKN2, WHR1, WHR1B, WHRN, WLS, WNK3, WNT11, WWC3, XK, XYLT1, YAP1, YAP1P1, YBX1P3, ZBED10P, ZBED6, ZBTB46, ZBTB47, ZBTB7B,
ZBTB7C, ZC3H12A, ZC3H12C, ZC3HAV1L, ZDBF2, ZDHHC1, ZDHHC19, ZFHX4, ZFP92, ZFYVE28, ZFYVE9, ZG16B, ZIM2, ZKSCAN8P1, ZMYM3, ZMYND12, ZNF112, ZNF117, ZNF132, ZNF185, ZNF189, ZNF205, ZNF219, ZNF229, ZNF275,
ZNF280A, ZNF29P, ZNF300P1, ZNF316, ZNF33BP1, ZNF385B, ZNF415, ZNF415P1, ZNF423, ZNF436, ZNF444P1, ZNF446, ZNF449, ZNF460, ZNF503, ZNF510, ZNF512B, ZNF521, ZNF536, ZNF541, ZNF608, ZNF629, ZNF641, ZNF658B, ZNF704,
ZNF711, ZNF75BP, ZNF75D, ZNF805, ZNF885P, ZNHIT2, ZNRF3, ZP1, ZSCAN12P1, ZSCAN23, ZSWIM3, ZSWIM5, ZXDA, ZXDC
